Disease: Small cell lung cancer
Species: Homo sapiens
Database: Orphanet rare diseases and associated genes
Description: Small cell lung cancer (SCLC) is a highly aggressive malignant neoplasm, accounting for 10-15% of lung cancer cases, characterized by rapid growth, and early metastasis. SCLC usually manifests as a large hilar mass with bulky mediastinal lymphadenopathy presenting clinically with chest pain, persistent cough, dyspnea, wheezing, hoarseness, hemoptysis, loss of appetite, weight loss, and neurological and endocrine paraneoplastic syndromes. SCLC is primarily reported in elderly people with a history of long-term tobacco exposure.
Identifier: ORPHA:70573
Parent terms: is a Rare bronchopulmonary and pleural cavity tumors

Associated genes (3):
- RB1 (RB transcriptional corepressor 1): disease-causing somatic mutation(s), PMID:26168399
- TP53 (tumor protein p53): disease-causing somatic mutation(s), PMID:26168399
- TP73 (tumor protein p73): disease-causing somatic mutation(s), PMID:26168399
